Organism: Homo sapiens
Source: Enrichr library Rummagene transcription factors
Set type: gene sets mined from supplementary tables of open-access papers
Resource: https://rummagene.com/

Genes (43):
IFI30, ARMCX3, ELL, PCGF1, SNTG2, TMEM33, ZNF592, ZNF646, GIPR, NDUFS5, RALA, WDR5, IWS1, IMPG1, XPO1, KCTD8, STARD8, BCLAF3, ZNF263, STOM, TUBA3D, FAM193B, TAS2R60, HRH4, KCTD6,
IL18R1, CYP2E1, SEPSECS, AGPAT1, SATL1, TUBA3C, NOP9, ITCH, PPM1N, EIF1AD, HAAO, LPIN1, PTPN3, BRD9, LINGO2, M1AP, HSPB2, DHRS1

Gene set: PMC10290283-biol-2022-0622-sm3.pdf-201-ZZZ3 ZZZ3
Study: PMC10290283
